Spondyloepimetaphyseal disorder
Homo sapiens, Enrichr library DisGeNET

Set type: genes associated with a disease
Resource: https://www.disgenet.org

Genes (24):
COL10A1, PAPSS2, PTHLH, SOX9, BGN, COL11A1, FGFR3, KIF22, GOLPH3, ACAN, COL11A2, COL2A1, HAPLN1, COL9A3, B3GALT6, MATN3, NANS, DCN, COL9A2, DDRGK1, MMP13, COMP, DYM, DDR2
